microRNA set: NSMCE1
Species: Homo sapiens
Database: miEAA, miRTarBase mature

microRNAs (5):
hsa-miR-8085, hsa-miR-7108-3p, hsa-miR-324-5p, hsa-miR-6731-5p, hsa-miR-4258
